# endopeptidase activity

Organism: Danio rerio
Source: Gene Ontology annotations
Aspect: molecular function
Evidence codes: IBA biological aspect of ancestor; IDA direct assay; IEA electronic annotation; ISS sequence or structural similarity

Catalysis of the hydrolysis of internal, alpha-peptide bonds in a polypeptide chain.

Genes annotated directly (7):
- caspa (caspase a): enables, IDA (has input il1b) PMID:30150286
- caspb (caspase b): enables, IDA (has input il1b) PMID:30150286
- ihhb (Indian hedgehog signaling molecule b): enables, ISS
- immp2l (inner mitochondrial membrane peptidase subunit 2): enables, IBA; IEA
- mbtps1 (membrane-bound transcription factor peptidase, site 1): enables, ISS PMID:14612568
- shha (sonic hedgehog signaling molecule a): enables, ISS
- shhb (sonic hedgehog signaling molecule b): enables, ISS

Genes annotated directly: enables, IBA (6):
- malt1 (MALT paracaspase 1)
- plg (plasminogen)
- psmb10 (proteasome 20S subunit beta 10)
- psmb7 (proteasome 20S subunit beta 7)
- psmb9a (proteasome 20S subunit beta 9a)
- tpp1 (tripeptidyl peptidase I)

Genes annotated directly: enables, IEA (12):
adam10a, adam10b, ide, nrd1a, nrd1b, pappaa, pappab, rce1a, rce1b, si:dkey-78l4.8, trabd2a, trabd2b

Shown not to apply (1):
- hgfa (hepatocyte growth factor a): enables, IBA

Further genes annotated to more specific terms (267):
adam11, adam12a, adam12b, adam15, adam17a, adam17b, adam19a, adam19b, adam22, adam23a, adam23b, adam8b, adamts1, adamts10, adamts12, adamts13, adamts14, adamts15a, adamts15b, adamts16, adamts17, adamts18, adamts2a, adamts2b, adamts3,
adamts6, adamts7, adamts8a, adamts9, adgb, afg3l1, ahcy, ank2b, anos1a, apeh1, atg4b, atg4da, atp23, bace2, bmp1b, c1s.2, c3a.1, c6ast3, capn10, capn12, capn15, capn1a, capn1b, capn2l, capn3a,
capn3b, capn5b, capn8, casp10, casp17, casp20, casp22, casp3b, casp6b.1, casp6b.2, casp7, casp9, caspbl, cela1.1, cela1.2, cela1.3, cfb, cfi, cflara, cirop, corin, csmd3b, cts12, ctsbb, ctsl.1,
ctsla, ctslb, ctslb.4, ctso, ctss1, ctss2.2, cubn, ddi2, ece1, ece2b, ecel1, ela2, ela3l, espl1, f10, f2, f7i, f7l, f9bl, fap, furinb, gzm3, gzm3.2, gzm3.3, gzm3.4,
gzma, gzmk, habp2, hce2l1, hce2l2, he1.1, he1.2, hgfac, hm13, hp, hpn, htra1a, htra1b, htra2-10, htra2-15, htra2-3, htra2-6, htra2-7, htra2-8, htra3b, htra4, immp1l, kel, lmln, lonp1,
lonp2, malt3, masp1, masp2, mep1ba, mep1bb, mipepa, mipepb, mmel1, mmp11a, mmp11b, mmp13a.1, mmp13a.2, mmp13b, mmp15a, mmp15b, mmp16a, mmp16b, mmp17a, mmp17b, mmp19, mmp20a, mmp20b, mmp21, mmp23ba,
mmp24, mmp25a, mmp25b, mmp28, nln, npsn, oma1, ovch1, pamr1a, pamr1b, pappa2, parla, parlb, pcsk5a, pcsk5b, pcsk6, pcsk7, pcsk9, phex, pitrm1, plat, prepl, procb, proza, prozb,
prss12, prss23, prss59.2, psen1, psen2, psmb13a, rhbdd2, rhbdd3, rhbdf1b, senp6a, senp7b, si:ch1073-280e3.1, si:ch1073-396h14.1, si:ch211-202f3.3, si:ch211-202f3.4, si:ch211-212d10.1, si:ch211-51a6.2, si:ch73-127m5.1, si:dkey-100n23.3, si:dkey-10b15.8, si:dkey-112g5.14, si:dkey-16l2.17, si:dkey-19b23.12, si:dkey-21e2.10, si:dkey-21e2.11,
si:dkey-21e2.13, si:dkey-21e2.14, si:dkey-21e2.4, si:dkey-21e2.7, si:dkey-238d18.3, si:dkey-239j18.2, si:dkey-239j18.3, si:dkey-269i1.4, si:dkey-32n7.7, si:dkey-33c12.12, si:dkey-33m11.7, si:dkey-33m11.8, si:dkey-78l4.1, si:dkey-78l4.10, si:dkey-78l4.2, si:dkey-78l4.4, si:dkey-78l4.5, si:dkey-78l4.6, si:dkey-78l4.7, si:dkey-84o3.7, si:dkey-9p24.5, si:dkeyp-50d11.2, si:dkeyp-93a5.3, snx7, spg7,
sppl2a, sppl2b, sprtn, st14, st14a, swift, tasp1, thop1, tll1, tmprss13a, tmprss13b, tmprss15, tmprss3a, tmprss3b, tmprss4a, tmprss4b, tmprss5, tmprss6, tmprss7, tmprss9, tpp2, tysnd1, usp12a, usp13, usp16,
usp20, usp30, usp33, usp37, usp48, wu:fb58h05, yme1l1a, yme1l1b, zgc:100868, zgc:110239, zgc:123217, zgc:123295, zgc:153968, zgc:163079, zgc:171509, zgc:171592, zmp:0000001088

Identifier: GO:0004175
Parent terms: is a peptidase activity
Child terms with annotated genes: aspartic-type endopeptidase activity (9); cysteine-type endopeptidase activity (58); metalloendopeptidase activity (91); serine-type endopeptidase activity (125); threonine-type endopeptidase activity (5)
